triterpenoid biosynthetic process
Aspergillus nidulans FGSC A4, Gene Ontology annotations

The chemical reactions and pathways resulting in the formation of triterpenoid compounds, terpenoids with six isoprene units.

Identifier: GO:0016104
Synonyms: triterpenoid anabolism; triterpenoid biosynthesis; triterpenoid formation; triterpenoid synthesis
Parent terms: is a triterpenoid metabolic process; is a terpenoid biosynthetic process
Aspect: biological process
Evidence codes: IEA electronic annotation

Genes annotated directly (3):
- ANIA_08249 (uncharacterized protein): involved in, IEA
- ANIA_11065 (terpene cyclase/mutase family protein): involved in, IEA
- ANIA_09189 (uncharacterized protein): involved in, IEA
